microRNA set: CDK-mediated phosphorylation and removal of Cdc6
Species: Homo sapiens
Database: miEAA, miRPathDB Reactome mature

microRNAs (9):
hsa-miR-100-5p, hsa-miR-144-5p, hsa-miR-324-5p, hsa-miR-331-3p, hsa-miR-488-3p, hsa-miR-615-3p, hsa-miR-653-5p, hsa-miR-6730-5p, hsa-miR-92a-3p
